MP_ABSENT_OPTIC_NERVE
Mus musculus, MSigDB 2026.2.Mm, Mammalian Phenotype Ontology

absence of the second cranial nerve which is responsible for conveying visual information from the retina to the brain

Exact source: MP:0001333

Members (27):
- Smoc1 (SPARC related modular calcium binding 1)
- Tfam (transcription factor A, mitochondrial)
- Slx4 (SLX4 structure-specific endonuclease subunit)
- Bnip3 (BCL2/adenovirus E1B interacting protein 3)
- Tkfc (triokinase, FMN cyclase)
- Prepl (prolyl endopeptidase-like)
- Six6 (sine oculis-related homeobox 6)
- Aifm1 (apoptosis-inducing factor, mitochondrion-associated 1)
- Atoh7 (atonal bHLH transcription factor 7)
- Phldb2 (pleckstrin homology like domain, family B, member 2)
- Cacna1f (calcium channel, voltage-dependent, alpha 1F subunit)
- Atg9b (autophagy related 9B)
- Gpx7 (glutathione peroxidase 7)
- Mitf (melanogenesis associated transcription factor)
- Bmp4 (bone morphogenetic protein 4)
- Dsc3 (desmocollin 3)
- Angptl4 (angiopoietin-like 4)
- Hcls1 (hematopoietic cell specific Lyn substrate 1)
- Ccdc25 (coiled-coil domain containing 25)
- Vsx2 (visual system homeobox 2)
- Rpl24 (ribosomal protein L24)
- Rbm20 (RNA binding motif protein 20)
- Krit1 (KRIT1, ankyrin repeat containing)
- Timp4 (tissue inhibitor of metalloproteinase 4)
- Gli3 (GLI-Kruppel family member GLI3)
- Crbn (cereblon)
- Trp53 (transformation related protein 53)
